# TG(18:2(9Z,12Z)/18:1(9Z)/20:2n6)

Organism: Homo sapiens
Source: Harmonizome dataset HMDB Metabolites of Enzymes
Set type: metabolite
Association: protein-metabolite associations by manual literature curation
Measurement: association by literature curation

Genes (34):
APOA1 APOA4 APOA5 APOB APOC3 APOE CD36 CEL CES1 CETP CPT1A CPT1B CPT2 DGAT1 DGAT2 LIPA LIPC LIPE LIPF LIPG LPL MGLL MOGAT1 MOGAT2 MOGAT3
MTTP P4HB PLB1 PNLIP PNLIPRP1 PNLIPRP2 PNPLA3 PNPLA4 SLC27A1

Link: http://www.hmdb.ca/metabolites/HMDB52548
